negative regulation of hippo signaling
Candida albicans SC5314, Gene Ontology annotations

Any process that stops, prevents, or reduces the frequency, rate or extent of hippo signaling.

Identifier: GO:0035331
Synonyms: negative regulation of hippo signaling pathway
Parent terms: is a regulation of hippo signaling; is a negative regulation of intracellular signal transduction
Regulates: negatively regulates hippo signaling
Aspect: biological process
Evidence codes: IBA biological aspect of ancestor

Genes annotated directly (1):
- CAALFM_C702670WA (uncharacterized protein): involved in, IBA
